Gene set: Top 209 positive hits from SARS-CoV-2 CRISPR screen from Wang et al.
Species: Homo sapiens
Database: Enrichr library COVID-19 Related Gene Sets 2021
Set type: gene sets from coronavirus studies: infection signatures, host interactors and screen hits
Resource: https://maayanlab.cloud/covid19/

Genes (176):
AARD, ABHD12, ACBD5, ACE2, ACTRT2, ACTRT3, ANGPTL1, AP5S1, AQP9, ARAF, ARF5, ARPP19, ATP13A5, B3GALT6, B3GAT3, B4GALT7, BAAT, CDH20, CENPW, CHD6, CHST15, CNOT1, CNOT11, CNOT6L, COA6,
COTL1, CRNN, CRYM, CSAG1, CSTB, CTNNB1, CUL4A, CYS1, DDIT4L, DHODH, DHX36, DIRAS2, DYNC1LI1, DYNC1LI2, EGR1, EPHA6, EXOC2, EXOC6, EXOC8, EXT1, EXT2, EXTL3, FAM185A, FAM187B, FAP,
FER, FLVCR1, FURIN, GABBR1, GALNT9, GDI2, GNA12, GOT1, GPR141, GRM7, GUCA2B, HELZ2, HIRA, HOXB9, IER5, IFT70B, ING4, INPP1, KCNK1, KCNK18, KDM5C, KIAA1328, KIF4B, KISS1, KRABD2,
KRTAP10-9, KY, LCE1C, LDLR, MAFF, MAFK, MAGEC3, MAP1LC3A, MBTPS1, MBTPS2, MCCC2, MED23, MLF2, MMP11, MORN3, MSX1, MTA3, MYOCD, NDST1, NEK11, NMNAT2, NRARP, OR52H1, PAAF1, PCDH19,
PDE6A, PDS5A, PDXDC1, PECAM1, PEMT, PIBF1, PIGM, PIK3R6, PLA2G12A, PLIN2, PLN, POLK, PPFIA3, PPP1R9A, PPP2R5C, PRAME, PRG4, PRPF3, PRR15, RAB10, RAB8B, RAC1, RAG2, RHBDD3, RHOA,
RNASE3, RNF216, RPL18A, RREB1, RYK, SAMD1, SCAP, SERPINA7, SEZ6, SFXN2, SLC16A8, SLC2A5, SLC35B2, SLC35B4, SLCO1C1, SMAD6, SPTSSA, SRSF4, STAT1, STK25, STX1A, SYCE1L, TARBP1, TAS2R41, TCEA3,
TCF7L2, TDRD9, TECRL, THAP7, TLR4, TM6SF1, TMEM106B, TMEM131, TMEM163, TOM1, TULP2, UBE2A, UGDH, UGP2, VAC14, VPS13A, WNK4, XKR3, ZFR2, ZNF227, ZNF300, ZNF395, ZNF543, ZNF584, ZNF777,
ZNF823
